Organism: Danio rerio
Source: Gene Ontology annotations
Aspect: biological process
Evidence codes: IMP mutant phenotype

Genes annotated directly (3):
- gnas (GNAS complex locus): acts upstream of or within, IMP PMID:39684386
- sbds (SBDS ribosome maturation factor): acts upstream of or within, IMP PMID:32759502
- stac3 (SH3 and cysteine rich domain 3): acts upstream of or within, IMP PMID:39592070

Further genes annotated to more specific terms (29):
abhd12, abhd2a, abhd2b, abhd6a, abhd6b, agpat9l, apoba, apobb.1, apobb.2, apoc1, daglb, dgat2, dgkaa, dgki, dgkza, dgkzb, gk5, gpam, gpat3, lipea, lipeb, lpin1b, lpin2, lpl2a, lplb,
mogat2, si:ch211-117n7.6, si:dkey-172j4.3, slc7a3a

GO term: neutral lipid metabolic process
The chemical reactions and pathways involving neutral lipids, lipids only soluble in solvents of very low polarity.
Identifier: GO:0006638
Synonyms: neutral lipid metabolism
Parent terms: is a lipid metabolic process
Child terms with annotated genes: acylglycerol metabolic process (29); neutral lipid biosynthetic process (7); neutral lipid catabolic process (11)
